regulation of protein catabolic process at synapse, modulating synaptic transmission
Homo sapiens, SynGO expert annotations, shown on human orthologs

Identifier: GO:0099574
Parent terms: under metabolism
Child terms with annotated genes: regulation of protein catabolic process at postsynapse, modulating synaptic transmission (7); regulation of protein catabolic process at presynapse, modulating synaptic transmission (1)

Genes annotated directly (1):
- ATG9A (autophagy related 9A): (Intact tissue, Genetic transformation, Electron Microscopy, Confocal, Whole-cell patch clamp) PMID 35065714

Further genes annotated to more specific terms (8):
- CDH1 (cadherin 1)
- FBXL20 (F-box and leucine rich repeat protein 20)
- FBXO2 (F-box protein 2)
- MDM2 (MDM2 proto-oncogene)
- NEDD4 (NEDD4 E3 ubiquitin protein ligase)
- RNF19A (ring finger protein 19A, RBR E3 ubiquitin protein ligase)
- RPS23P1 (ribosomal protein S23 pseudogene 1)
- USP8 (ubiquitin specific peptidase 8)
